Organism: Homo sapiens
Source: Harmonizome dataset GO Biological Process Annotations 2023
Set type: biological process
Association: gene-biological process associations from curated gene annotations
Measurement: association by literature curation

Genes (11):
- ABCA2 (ATP binding cassette subfamily A member 2)
- SOAT1 (sterol O-acyltransferase 1)
- NECAB3 (N-terminal EF-hand calcium binding protein 3)
- NECAB2 (N-terminal EF-hand calcium binding protein 2)
- BACE2 (beta-secretase 2)
- ITM2A (integral membrane protein 2A)
- AGO2 (argonaute RISC catalytic component 2)
- ITM2C (integral membrane protein 2C)
- ITM2B (integral membrane protein 2B)
- ABCA7 (ATP binding cassette subfamily A member 7)
- NECAB1 (N-terminal EF-hand calcium binding protein 1)

Gene list: regulation of amyloid precursor protein biosynthetic process
Any process that modulates the frequency, rate or extent of the chemical reactions and pathways resulting in the formation of amyloid precursor protein (APP), the precursor of beta-amyloid. (Gene Ontology, GO_0042984)
Link: http://amigo.geneontology.org/amigo/term/GO_0042984
